# ventral root

Organism: Danio rerio
Source: FishEnrichr library Phenotype GeneRIF Predicted zscore
Set type: genes predicted for the term from their co-expression with genes already linked to it

Genes (108):
adgrg6, ahr2, angptl2b, bmp10, boc, cdh5, cdon, cldnb, col12a1b, col1a1b, creb3l2, csf3a, ctsk, cxcl11.1, cxcl8a, cxcl8b.1, disp1, dlx2a, dusp6, ednraa, ephb4b, fbn3, fgfr2, flncb, flt1,
flt4, fn1a, fosl2, foxc1b, foxo1a, frem1b, gadd45aa, gna12a, gpr132b, gpr84, hapln1a, heg1, hes1, hey1, hmcn2, hspa12b, igf1rb, igf2b, il1b, il6, il6st, itga8, itgb1a, jag1b, kank2,
kdm6ba, kdr, kdrl, klf6a, kremen1, lama5, ldb2a, lrp5, ltbp3, macf1a, mcamb, mmp11a, mmp14a, mmp14b, mmp15a, mmp15b, myh10, myo18ab, myo1b, myo1cb, notch1b, notch2, nrarpa, ntn2, p2rx7,
pdgfra, pdgfrb, plxnb2a.1, pmaip1, ppp2r3a, prdm1a, prdm5, ptch2, rgs2, rhoua, rock2a, sele, sfrp2, slc20a1b, slc7a7, sox5, sox9a, tet1, tfec, tgfb1a, tgfb2, tgfb3, tie1, tnfb, tnfrsf1a,
trpv1, trpv4, tspan36, vap, vclb, vgll4b, wnt2ba, wwtr1
